Organism: Mus musculus
Source: miEAA, GO Annotations indirect mature

microRNAs (24):
- mmu-miR-5126
- mmu-miR-24-3p
- mmu-miR-3969
- mmu-miR-5101
- mmu-miR-30e-5p
- mmu-miR-146a-5p
- mmu-miR-381-3p
- mmu-miR-145a-5p
- mmu-miR-539-3p
- mmu-miR-466k
- mmu-miR-669f-3p
- mmu-miR-146a-3p
- mmu-miR-466d-5p
- mmu-miR-17-5p
- mmu-miR-1264-3p
- mmu-miR-93-5p
- mmu-miR-1897-5p
- mmu-miR-20a-5p
- mmu-miR-20b-5p
- mmu-miR-466i-5p
- mmu-miR-106b-5p
- mmu-miR-7b-5p
- mmu-miR-466l-5p
- mmu-miR-106a-5p

microRNA set: negative regulation of sodium ion transmembrane transport (GO:1902306)
